# RGMB-AS1 (RGMB antisense RNA 1)

Organism: Homo sapiens
Source: LncTarD

Positively regulated targets (2):
- NLRP3 (NLR family pyrin domain containing 3): Laryngeal squamous cell carcinoma, ceRNA(miR-22), cell proliferation(+);cell invasion(+);tumor growth(+); PMID 31351424
- NFIB (nuclear factor I B): Gastric cancer, ceRNA(miR-22-3p), cancer progression(+);cell proliferation(+);cell migration(+);cell invasion(+);epithelial to mesenchymal transition(+);apoptosis process(-); PMID 32064882

Negatively regulated targets (1):
- RGMB (repulsive guidance molecule BMP co-receptor b): Lung adenocarcinoma, cell proliferation(+);cell migration(+);cell invasion(+); Non-small cell lung cancer, cell differentiation(-);cell metastasis(-);TNM stage(-); PMID 26950071, 26055877
